Gene set: GOBP_POSITIVE_REGULATION_OF_CILIUM_ASSEMBLY
Species: Mus musculus
Database: MSigDB 2026.2.Mm, GO biological process
Description: positive regulation of cilium assembly
Exact source: GO:0045724

Members (41):
- Akt1 (Akt serine/threonine kinase 1)
- Arhgap35 (Rho GTPase activating protein 35)
- Atmin (ATM interactor)
- Bbs4 (Bardet-Biedl syndrome 4)
- Ccdc88a (coiled coil domain containing 88A)
- Ccp110 (centriolar coiled coil protein 110)
- Cep120 (centrosomal protein 120)
- Cep135 (centrosomal protein 135)
- Cpap (centrosome assembly and centriole elongation protein)
- Crocc (ciliary rootlet coiled-coil, rootletin)
- Cul3 (cullin 3)
- Dynll1 (dynein light chain LC8-type 1)
- Dzip1 (DAZ interacting protein 1)
- Entr1 (endosome associated trafficking regulator 1)
- Fuz (fuzzy planar cell polarity protein)
- Gsk3b (glycogen synthase kinase 3 beta)
- Hap1 (huntingtin-associated protein 1)
- Htt (huntingtin)
- Ift20 (intraflagellar transport 20)
- Ift88 (intraflagellar transport 88)
- Kctd10 (potassium channel tetramerisation domain containing 10)
- Kctd17 (potassium channel tetramerisation domain containing 17)
- Lpar1 (lysophosphatidic acid receptor 1)
- Mark4 (MAP/microtubule affinity regulating kinase 4)
- Mns1 (meiosis-specific nuclear structural protein 1)
- Ppp1r35 (protein phosphatase 1, regulatory subunit 35)
- Pqbp1 (polyglutamine binding protein 1)
- Rab11a (RAB11A, member RAS oncogene family)
- Rab11fip3 (RAB11 family interacting protein 3 (class II))
- Rabl3 (RAB, member RAS oncogene family-like 3)
- Rbx1 (ring-box 1)
- Rp1 (retinitis pigmentosa 1 (human))
- Saxo1 (stabilizer of axonemal microtubules 1)
- Septin9 (septin 9)
- Tapt1 (transmembrane anterior posterior transformation 1)
- Tmem216 (transmembrane protein 216)
- Tmem67 (transmembrane protein 67)
- Ttbk2 (tau tubulin kinase 2)
- Wdr44 (WD repeat domain 44)
- Wrap73 (WD repeat containing, antisense to Trp73)
- Zmynd10 (zinc finger, MYND domain containing 10)
